RNA (guanine-N7)-methylation
Candida dubliniensis CD36, Gene Ontology annotations

The addition of a methyl group to the N7 atom in the base portion of a guanine nucleotide residue in an RNA molecule.

Identifier: GO:0036265
Parent terms: is a RNA methylation
Aspect: biological process
Evidence codes: IEA electronic annotation

Genes annotated directly (1):
- CD36_72130 (uncharacterized protein): acts upstream of or within, IEA
